Organism: Xenopus laevis
Source: Xenbase phenotype annotations

Genes whose perturbation gives this phenotype (2):
- dsp.L (desmoplakin L homeolog): morpholino injection PMID:30935896; mRNA injection PMID:30935896
- dsp.S (desmoplakin S homeolog): morpholino injection PMID:30935896; mRNA injection PMID:30935896

Phenotype: increased pigmentation in the epidermis
Increased or increasing of pigmentation of epidermis.
Identifier: XPO:0141336
Synonyms: epidermis hyperpigmentation; increasing of pigment in the epidermis
